mRNA transcription
Bos taurus, Gene Ontology annotations

The cellular synthesis of messenger RNA (mRNA) from a DNA template.

Identifier: GO:0009299
Synonyms: cellular mRNA transcription
Parent terms: is a DNA-templated transcription; is a mRNA metabolic process
Child terms with annotated genes: mRNA transcription by RNA polymerase II (21)
Aspect: biological process
Evidence codes: IEA electronic annotation

Genes annotated directly (3):
- DDX5 (DEAD-box helicase 5): involved in, IEA
- EREG (epiregulin): involved in, IEA
- HIPK3 (homeodomain interacting protein kinase 3): involved in, IEA

Further genes annotated to more specific terms (21):
- ATF4 (activating transcription factor 4)
- RXRA (retinoid X receptor alpha)
- NR1H3 (nuclear receptor subfamily 1 group H member 3)
- TAF6 (TATA-box binding protein associated factor 6)
- NCBP1 (nuclear cap binding protein subunit 1)
- S100A10 (S100 calcium binding protein A10)
- TAF3 (TATA-box binding protein associated factor 3)
- MED1 (mediator complex subunit 1)
- NFKBIZ (NFKB inhibitor zeta)
- NCOA1 (nuclear receptor coactivator 1)
- TAF4B (TATA-box binding protein associated factor 4b)
- TAF7 (TATA-box binding protein associated factor 7)
- NCBP2 (nuclear cap binding protein subunit 2)
- HLTF (helicase like transcription factor)
- TAF5 (TATA-box binding protein associated factor 5)
- ATF2 (activating transcription factor 2)
- ZBTB1 (zinc finger and BTB domain containing 1)
- TAF9 (TATA-box binding protein associated factor 9)
- FOXE3 (forkhead box E3)
- POLR2A (RNA polymerase II subunit A)
- TAF4 (TATA-box binding protein associated factor 4)
